Organism: Xenopus tropicalis
Source: Alliance of Genome Resources disease annotations
Evidence codes: IEA electronic annotation

Associated genes (41):
- mbl2 (mannose binding lectin 2): implicated via orthology, IEA based on MBL2 (Hsa)
- cd36l (CD36 molecule (thrombospondin receptor)-like): marker via orthology, IEA based on CD36 (Hsa)
- hbe1.2 (hemoglobin subunit epsilon gene 2): implicated via orthology, IEA based on HBE1 (Hsa); IEA based on HBG2 (Hsa)
- pecam1 (platelet and endothelial cell adhesion molecule 1): marker via orthology, IEA based on PECAM1 (Hsa)
- LOC101734099 (complement C3): implicated via orthology, IEA based on C3 (Hsa)
- hbg1 (hemoglobin subunit gamma 1): implicated via orthology, IEA based on HBE1 (Hsa)
- LOC100497762 (complement C3): implicated via orthology, IEA based on C3 (Hsa)
- hmox1 (heme oxygenase 1): implicated via orthology, IEA based on Hmox1 (Rno) | marker via orthology, IEA based on HMOX1 (Hsa)
- gstm1 (glutathione S-transferase mu 1): implicated via orthology, IEA based on GSTM1 (Hsa)
- XB5745823 (uncharacterized XB5745823): implicated via orthology, IEA based on HBG2 (Hsa); IEA based on HBE1 (Hsa)
- pon2 (paraoxonase 2): marker via orthology, IEA based on PON1 (Hsa)
- tgfb1 (transforming growth factor beta 1): marker via orthology, IEA based on TGFB1 (Hsa)
- hbg2 (hemoglobin subunit gamma 2): implicated via orthology, IEA based on HBE1 (Hsa); IEA based on HBG2 (Hsa)
- cfb (complement factor B): marker via orthology, IEA based on CFB (Hsa)
- gpx1 (glutathione peroxidase 1): implicated via orthology, IEA based on GPX1 (Hsa)
- hmbs (hydroxymethylbilane synthase): implicated via orthology, IEA based on HMBS (Hsa)
- f3 (coagulation factor III (thromboplastin, tissue factor)): marker via orthology, IEA based on F3 (Hsa)
- bcl11a (BCL11A, BAF complex component): implicated via orthology, IEA based on BCL11A (Hsa)
- LOC100495918 (C-type natriuretic peptide 1): marker via orthology, IEA based on NPPB (Hsa)
- slc4a1 (solute carrier family 4 member 1 (Diego blood group)): implicated via orthology, IEA based on SLC4A1 (Hsa)
- c3 (complement C3): implicated via orthology, IEA based on C3 (Hsa)
- cd36 (CD36 molecule (CD36 blood group)): marker via orthology, IEA based on CD36 (Hsa)
- gstt1 (glutathione S-transferase theta 1): implicated via orthology, IEA based on GSTT1 (Hsa)
- LOC100492134 (complement C3): implicated via orthology, IEA based on C3 (Hsa)
- hbe1 (hemoglobin subunit epsilon 1): implicated via orthology, IEA based on HBG2 (Hsa); IEA based on HBE1 (Hsa)
- LOC101735171 (hemoglobin subunit beta-2): implicated via orthology, IEA based on HBG2 (Hsa); IEA based on HBE1 (Hsa)
- hba1 (hemoglobin subunit alpha 1): marker via orthology, IEA based on HBA2 (Hsa)
- apob (apolipoprotein B): implicated via orthology, IEA based on APOB (Hsa)
- tnf (tumor necrosis factor): marker via orthology, IEA based on TNF (Hsa)
- LOC108646250 (complement C3): implicated via orthology, IEA based on C3 (Hsa)
- LOC100497914 (complement C3): implicated via orthology, IEA based on C3 (Hsa)
- alad (aminolevulinate dehydratase): implicated via orthology, IEA based on ALAD (Hsa)
- mthfr (methylenetetrahydrofolate reductase (NAD(P)H)): implicated via orthology, IEA based on MTHFR (Hsa)
- f2 (coagulation factor II, thrombin): marker via orthology, IEA based on F2 (Hsa)
- mhc2-dab (major histocompatibility complex, class II, DA beta): implicated via orthology, IEA based on HLA-DQB1 (Hsa)
- gch1 (GTP cyclohydrolase 1): implicated via orthology, IEA based on GCH1 (Hsa)
- hk1 (hexokinase 1): marker via orthology, IEA based on HK1 (Hsa)
- LOC100491968 (complement C3): implicated via orthology, IEA based on C3 (Hsa)
- cd40lg (CD40 ligand (TNF superfamily, member 5, hyper-IgM syndrome)): marker via orthology, IEA based on CD40LG (Hsa)
- LOC100492966 (A.superbus venom factor 1): implicated via orthology, IEA based on C3 (Hsa)
- nos3 (nitric oxide synthase 3): implicated via orthology, IEA based on NOS3 (Hsa)

Further genes annotated to more specific terms (3):
- cttn (cortactin)
- vegfa (vascular endothelial growth factor A)
- vegfb (vascular endothelial growth factor B)

Disease: sickle cell anemia
A sickle cell disease that is characterized by the replacement of both of the beta-globin subunits in hemoglobin with hemoglobin S, resulting in a low number of red blood cells, repeated infections, and periodic episodes of pain.
Identifier: DOID:10923
Synonyms: drepanocytosis; HbS disease; HbSS disease; Hb-SS disease without crisis; hemoglobin S disease; hemoglobin S diseases
Parent terms: is a autosomal recessive disease; is a sickle cell disease
Child terms with annotated genes: acute chest syndrome (12)
